# acrocephalosyndactylia

Organism: Mus musculus
Source: Alliance of Genome Resources disease annotations
Evidence codes: IEA electronic annotation; TAS traceable author statement

A synostosis that results in craniosynostosis and syndactyly.

Associated genes (3):
- Fgfr1 (fibroblast growth factor receptor 1): implicated via orthology, IEA based on FGFR1 (Hsa)
- Fgfr2 (fibroblast growth factor receptor 2): implicated via orthology, IEA based on FGFR2 (Hsa) | implicated, TAS (Fgfr2<tm3Cxd>) PMID:28123344; TAS (Fgfr2<tm2Cxd>) PMID:21538817; TAS (Fgfr2<tm2Ewj>) PMID:20077479; 6 more
- Twist1 (twist basic helix-loop-helix transcription factor 1): implicated via orthology, IEA based on TWIST1 (Hsa)

Further genes annotated to more specific terms (4):
Gli3, Megf8, Rab23, Twist2

Identifier: DOID:12960
Synonyms: Acrocephalosyndactyly (Apert); Acrocephalosyndactyly, Type 1; Acrocephaly, Skull Asymmetry, and Mild Syndactyly; ACS1; Apert Crouzon Disease; Apert Syndrome
Parent terms: is a syndactyly; is a synostosis; is a craniosynostosis
Child terms with annotated genes: Carpenter syndrome (2); Pfeiffer syndrome (2); Greig cephalopolysyndactyly syndrome (1); Saethre-Chotzen syndrome (3)
